Organism: Homo sapiens
Source: Harmonizome dataset GeneRIF Biological Term Annotations
Set type: biological term
Association: gene-biological term associations from literature-supported statements describing functions of genes
Measurement: association by literature curation

Genes (8):
CLDN16 CLDN19 CYP24A1 FAM20A SLC12A1 SLC34A1 SLC34A3 SLC4A1

Gene set: nephrocalcinosis
